Compounds and their targets, DGIdb
Organism: Homo sapiens

PMID28092474-Compound-32p: HDAC1 (TTD); HDAC6 (TTD)
PMID28092474-Compound-32q: HDAC1 (TTD); HDAC6 (TTD)
PMID28092474-Compound-32r: HDAC1 (TTD); HDAC6 (TTD)
PMID28092474-Compound-32v: HDAC1 (TTD); HDAC6 (TTD)
PMID28092474-Compound-32y: HDAC1 (TTD); HDAC6 (TTD)
PMID29671355-Compound-24: HDAC1 (TTD); HDAC6 (TTD)
PMID28092474-Compound-33d: HDAC1 (TTD); HDAC6 (TTD)
PMID28092474-Compound-33g: HDAC1 (TTD); HDAC6 (TTD)
PMID28092474-Compound-33o: HDAC1 (TTD); HDAC6 (TTD)
PMID28092474-Compound-33p: HDAC1 (TTD); HDAC6 (TTD)
PMID28092474-Compound-34b: HDAC1 (TTD); HDAC6 (TTD)
PMID28092474-Compound-32b: HDAC1 (TTD); HDAC6 (TTD)
PMID28092474-Compound-32i: HDAC1 (TTD); HDAC6 (TTD)
PMID28092474-Compound-32k: HDAC1 (TTD); HDAC6 (TTD)
PMID28092474-Compound-32l: HDAC1 (TTD); HDAC6 (TTD)
PMID28092474-Compound-32o: HDAC1 (TTD); HDAC6 (TTD)
PMID28092474-Compound-32s: HDAC1 (TTD); HDAC6 (TTD)
PMID28092474-Compound-32u: HDAC1 (TTD); HDAC6 (TTD)
PMID29671355-Compound-18: HDAC1 (TTD); HDAC6 (TTD)
PMID29671355-Compound-26: HDAC1 (TTD); HDAC6 (TTD)
PMID29671355-Compound-27: HDAC1 (TTD); HDAC6 (TTD)
PMID29671355-Compound-38b: HDAC1 (TTD); HDAC6 (TTD)
PMID29671355-Compound-39: HDAC1 (TTD); HDAC6 (TTD)
PMID29671355-Compound-13: HDAC1 (TTD); HDAC6 (TTD); HDAC8 (TTD)
PMID29671355-Compound-73: HDAC1 (TTD); HDAC6 (TTD); HDAC9 (TTD)
OBP-801: HDAC1 (TTD); HDAC9 (TTD)
TUCIDINOSTAT: HDAC1 (inhibitor; GuideToPharmacology, TTD); HDAC9 (TTD)
PMID29671355-Compound-36: HDAC11 (TTD); HDAC8 (TTD)
CINNAMIC ACID HYDROXAMATE: HDAC2 (DTC)
PMID29671355-Compound-74: HDAC2 (TTD); HDAC6 (TTD)
Diaryl amine derivative 4: HDAC3 (TTD); HDAC6 (TTD)
RGFP966: HDAC3 (inhibitor; GuideToPharmacology)
RGFP109: HDAC3 (inhibitor; GuideToPharmacology, TdgClinicalTrial); HDAC1 (inhibitor; GuideToPharmacology)
PMID29671355-Compound-71b: HDAC4 (TTD)
PMID29671355-Compound-72a: HDAC4 (TTD)
PMID29671355-Compound-47b: HDAC4 (TTD)
PMID29671355-Compound-52: HDAC4 (TTD)
PMID29671355-Compound-71a: HDAC4 (TTD)
PMID29671355-Compound-72b: HDAC4 (TTD)
PMID29671355-Compound-47a: HDAC4 (TTD)
